Organism: Mus musculus
Source: Alliance of Genome Resources curated wild-type expression
Aspect: anatomical structure

Genes expressed here (36):
- Lamb2 (laminin, beta 2): (TS24, immunohistochemistry) PMID:18757743
- Vwc2 (von Willebrand factor C domain containing 2): (TS24, immunohistochemistry) PMID:18757743
- Tjp2 (tight junction protein 2): (TS25, immunohistochemistry) PMID:12507281
- Lamb3 (laminin, beta 3): (TS24, immunohistochemistry) PMID:18757743
- Smoc1 (SPARC related modular calcium binding 1): (TS24, immunohistochemistry) PMID:18757743
- Hspg2 (perlecan (heparan sulfate proteoglycan 2)): (TS24, immunohistochemistry) PMID:18757743
- Eda (ectodysplasin-A): (TS22, RNA in situ) PMID:10642790; (TS23, RNA in situ) PMID:10642790; 1 more
- Tjp1 (tight junction protein 1): (TS22, immunohistochemistry) PMID:12507281
- Nid2 (nidogen 2): (TS24, immunohistochemistry) PMID:18757743
- Fras1 (Fraser extracellular matrix complex subunit 1): (TS24, immunohistochemistry) PMID:18757743
- Lama5 (laminin, alpha 5): (TS24, immunohistochemistry) PMID:18757743
- Ntn1 (netrin 1): (TS24, immunohistochemistry) PMID:18757743
- Ntn4 (netrin 4): (TS24, immunohistochemistry) PMID:18757743
- Col4a5 (collagen, type IV, alpha 5): (TS24, immunohistochemistry) PMID:18757743
- Papln (papilin, proteoglycan-like sulfated glycoprotein): (TS24, immunohistochemistry) PMID:18757743
- Lamc3 (laminin gamma 3): (TS24, immunohistochemistry) PMID:18757743
- Lama3 (laminin, alpha 3): (TS24, immunohistochemistry) PMID:18757743
- Lamb1 (laminin B1): (TS24, immunohistochemistry) PMID:18757743
- Rell2 (RELT-like 2): (TS24, immunohistochemistry) PMID:18757743
- Frem1 (Fras1 related extracellular matrix protein 1): (TS24, immunohistochemistry) PMID:18757743
- Lama2 (laminin, alpha 2): (TS24, immunohistochemistry) PMID:18757743
- Npnt (nephronectin): (TS24, immunohistochemistry) PMID:18757743
- Col4a1 (collagen, type IV, alpha 1): (TS24, immunohistochemistry) PMID:18757743
- Becn1 (beclin 1, autophagy related): (TS24, immunohistochemistry) PMID:23793984
- Lamc2 (laminin, gamma 2): (TS24, immunohistochemistry) PMID:18757743
- Perp (PERP, TP53 apoptosis effector): (TS22, RNA in situ) PMID:24865245; (TS28, immunohistochemistry) PMID:24865245; 3 more
- Sox2 (SRY (sex determining region Y)-box 2): (TS26, immunohistochemistry) PMID:23462476; (TS24, RNA in situ) PMID:23462476; 4 more
- Col18a1 (collagen, type XVIII, alpha 1): (TS24, immunohistochemistry) PMID:18757743
- Col4a6 (collagen, type IV, alpha 6): (TS24, immunohistochemistry) PMID:18757743
- Agrn (agrin): (TS24, immunohistochemistry) PMID:18757743
- Lamc1 (laminin, gamma 1): (TS24, immunohistochemistry) PMID:18757743
- Col4a2 (collagen, type IV, alpha 2): (TS24, immunohistochemistry) PMID:18757743
- Egfl6 (EGF-like-domain, multiple 6): (TS24, immunohistochemistry) PMID:18757743
- Smoc2 (SPARC related modular calcium binding 2): (TS24, immunohistochemistry) PMID:18757743
- Vwa1 (von Willebrand factor A domain containing 1): (TS24, immunohistochemistry) PMID:18757743
- Nid1 (nidogen 1): (TS24, immunohistochemistry) PMID:18757743

Structure: lower jaw molar dental lamina
Identifier: EMAPA:18295
Parent terms: is a lower jaw tooth dental lamina; is a molar dental lamina; part of lower jaw molar epithelium
